# guanidinoacetate methyltransferase deficiency

Organism: Rattus norvegicus
Source: Rat Genome Database disease ontology annotations
Evidence codes: ISO sequence orthology; ISS sequence or structural similarity

A cerebral creatine deficiency syndrome that is characterized by severe intellectual disability, seizures, speech problems and involuntary movements, has material basis in homozygous or compound heterozygous mutation in the GAMT gene on chromosome 19p13.

Genes annotated directly (1):
- Gamt (guanidinoacetate N-methyltransferase): ISO from OMIM; ISO from ClinVar PMID:11136556; ISO from CTD PMID:15651030; 1 more

Identifier: DOID:0050799
Synonyms: CCDS2; cerebral creatine deficiency syndrome 2; creatine deficiency syndrome due to GAMT deficiency; DEFICIENCY OF GUANIDINOACETATE METHYLTRANSFERASE; GAMT deficiency
Parent terms: is a cerebral creatine deficiency syndrome; is a movement disease; is a Language Development Disorders
